Organism: Arabidopsis thaliana
Source: Gene Ontology annotations
Aspect: cellular component
Evidence codes: IBA biological aspect of ancestor; ISS sequence or structural similarity

Genes annotated directly (2):
- EIF2 BETA: part of, ISS; IBA; ISS PMID:31836389
- EIF2 ALPHA: part of, ISS; IBA; ISS PMID:31836389

Genes annotated directly: part of, IBA (7):
EIF2 GAMMA, AT2G40290, AT5G01940, AT3G07920, AT2G18720, AT4G18330, AT1G73180

GO term: eukaryotic translation initiation factor 2 complex
Complex of three heterogeneous polypeptide chains, that form a ternary complex with initiator methionyl-tRNA and GTP. This ternary complex binds to free 40S subunit, which subsequently binds the 5' end of mRNA.
Identifier: GO:0005850
Synonyms: eIF-2; eIF2
Parent terms: is a protein-containing complex; part of cytoplasm
